Organism: Homo sapiens
Source: Enrichr library Enrichr Users Contributed Lists 2020
Set type: gene lists contributed by users
Resource: https://maayanlab.cloud/Enrichr

Genes (317):
AASS, ABCA5, ABHD14B, ACKR3, ACO1, ACOT1, ACOT2, ACSL1, ADAMDEC1, ADAMTS1, ADAMTS9, ADGRF5, ADH1A, ADH1B, ADH1C, ADPRM, AFF3, AIF1, AIFM2, AKAP12, AKNA, ALDH1A1, ALDH4A1, ALDH6A1, ALDOB,
ANGPTL1, ANKRD44, AOAH, AOC3, APBB1IP, APMAP, APOL6, APOLD1, ARHGAP30, ARHGAP45, ARHGEF6, ARRB1, ASPA, ASPNAT, ATP6V0E2, BBIP1, BCL2, BNIP3, BTD, BTG1, BTG2, BTLA, C1QTNF1, C1S, C2CD4B,
C7, CASKIN2, CAT, CBFA2T3, CCDC141, CCDC69, CCL21, CCR2, CCR5, CCR7, CD209, CD247, CD27, CD28, CD302, CD34, CD36, CD37, CD3E, CD4, CD48, CD5, CD69, CD7, CD79A,
CD8A, CD8B, CD8B2, CELF2, CH25H, CHRDL1, CIDEA, CLDN5, CNOT6L, CNRIP1, CPED1, CR1, CR1L, CRIM1, CSF2RB, CTSS, CXCL12, CYYR1, DCLK1, DNASE1L3, DOCK11, DPP4, DUSP1, EBF1, ECI2,
ECM2, EDNRB, EIF4E3, ELL2, ELMO1, EMCN, ERO1B, ETS1, F11, F8, FABP4, FAM184A, FAM53B, FCMR, FHL1, FHL5, FKBP5, FLI1, FLT3, FOLR2, FOLR3, FZD4, GALNT16, GCLM, GFRA2,
GIMAP4, GIMAP5, GIMAP7, GIMAP8, GLUL, GNG11, GPAM, GPC3, GPR171, GPR174, GPR34, GPRIN3, GPX3, GRK3, GYPC, GZMM, HCLS1, HLA-DOA, HLA-DQA1, HLA-DQA2, HSDL2, HVCN1, HYAL2, IKZF1, IKZF3,
IL10RA, IL24, IL33, IL3RA, IL6ST, IL7R, ITGA4, ITGA8, ITK, ITM2A, ITPR1, JADE1, JCHAIN, JUNB, KCNA3, KCNMB2, KCTD12, KDR, KIF26A, KLF9, KLRC4-KLRK1, KLRK1, LAX1, LCK, LDB2,
LIFR, LILRA1, LILRA2, LILRA3, LILRA4, LILRA6, LILRB1, LILRB2, LILRB5, LYVE1, MAN1A1, MAN2A2, MAOA, MAOB, MAP7D3, MEDAG, MEF2C, MGAT4A, MMRN1, MPEG1, MRAS, MYCT1, MYT1, N4BP2L1, NAP1L2,
NEGR1, NFATC2, NFIL3, NIPSNAP3A, NIPSNAP3B, NPHS1, NR3C2, NTRK2, NTRK3, OMA1, ORMDL3, OXNAD1, PALMD, PCK2, PDCD4, PDE3B, PDE5A, PDK2, PDK4, PECAM1, PIK3R3, PIM2, PLCL2, PLCXD3, PLEK,
PLEKHO2, PLSCR4, POLR1E, POU2F2, PPP1R16B, PPP2R1B, PRDX6, PRKAR2B, PTGDS, PTPRB, PTPRC, PTPRCAP, PYGL, RAMP2, RAMP3, RASGRP2, RBP7, RCSD1, REEP6, RERGL, RGL1, RGS18, RGS9, RHOH, RHOU,
RNASE6, RNF122, RNF125, RSPO3, S1PR1, SAMHD1, SASH3, SCARA5, SCIMP, SELL, SELP, SESN1, SESN3, SETBP1, SGSM1, SIK2, SIT1, SLA, SLAMF7, SLC16A7, SLC19A2, SLC25A27, SLC9A9, SLFN12, SLFN12L,
SMAP2, SNX10, SOCS2, SOCS3, STARD8, STAT4, STEAP4, STK17B, STOM, SYNE3, SYNM, TAGAP, TBC1D10C, TBC1D9, TEK, THEMIS, TIE1, TLR4, TM7SF2, TMEM107, TMEM170B, TMT1A, TNFAIP8, TNFRSF1B, TNFSF8,
TP53INP1, TRAT1, TSPAN33, TSPAN7, TTN, UCP2, VIM, VKORC1L1, VLDLR, VWCE, VWF, WASF3, WDFY4, ZBED3, ZEB2, ZMAT1, ZNF831

Gene set: circRNA correlated
